HPK1 (mitogen-activated protein kinase kinase kinase kinase 1)
Homo sapiens, KEA3, The Kinase Library library

Content: substrates predicted from peptide-array kinase motifs

Predicted substrates (867):
ATP8B2, PLEKHA7, PDE3A, ZAP70, PPFIBP2, ZDHHC5, RING1, EIF1, SOCS6, RGPD5, VDAC2, ENSA, CNN1, CRIP2, PTPN6, CTPS1, HNRNPF, TMEM123, MTMR14, KCNJ1, HSPB1, STYX, AREL1, PHLDB2, SLC6A3,
FHOD1, CSNK2B, KIFC1, USP43, TMEM245, ESYT1, YBX3, ABI1, PLK4, THOC5, RGPD4, RASGRP3, SEPTIN9, EHD4, ULK1, OBSCN, P4HA1, RAI14, PLSCR1, NUSAP1, KMT2B, CARD9, PARD3, DDX17, BAIAP2L1,
E2F1, BRAF, PARVB, NUMB, PFKP, SLC44A2, CAMSAP1, GPATCH11, RSRC2, SYBU, CTNND1, STK3, ADCY2, AGPS, ATP8B1, DLG5, DUOX1, ITGB4, VHL, TESK1, SYT6, PRKACB, PIM1, ANO6, BUD13,
KLF10, CDK11B, MOB1A, PLEKHG1, CLK2, VDAC1, SH3RF2, AFAP1, TRPM8, CDCA7, GIMAP1-GIMAP5, SIAH1, USP6, STK39, PDXDC1, SORBS2, DDX5, FARP1, PRRC2C, REEP3, DIAPH2, MYH2, HRH1, NUFIP2, ARPP21,
DAXX, LZTS2, FGF1, CTNNB1, CASS4, GARRE1, RPL15, CBL, BAIAP2, RGPD1, FAM47A, PRR5L, CAVIN2, FMNL2, SIK1, MCTP2, ENDOG, UBR5, OIP5, RGPD8, DCLRE1C, GMNN, HCK, ENAH, CFAP45,
CD226, H2BC5, MAP4K2, PDCD10, TRPC6, PLEKHA5, DLG1, SUN1, AANAT, KCNQ2, CTTNBP2, PEG3, MED29, H2BC12L, BIN1, PIP5K1A, LEMD3, BCL11B, ARF3, TACC2, ITCH, CYBRD1, FSCN1, SAPCD2, SSH2,
DCBLD2, RUNX2, CD99L2, MMP14, SCARF2, BICD1, FXYD1, ZIC1, PRAG1, TERF1, KDELR1, ACTN1, CCDC88A, FAM219A, GMPR2, ITPR3, TCF3, RFX7, SHC1, ETV1, NIFK, EIF2AK2, AP2B1, PKMYT1, SPAG9,
GMIP, HK2, H2BC13, H2BC18, DRD2, ENTR1, LSM1, RAB11FIP1, EXOC1, GIPC3, SACK1B, RASSF1, EGFR, ZC3H13, SH3KBP1, RPL7, MYO18A, JUP, RALGDS, DOCK5, RGPD6, MARCKS, DSN1, AGTR1, GCLM,
CDCA3, ECE1, USP32, JUNB, RFC3, LARS1, RRAD, SENP1, TMUB1, BRAT1, CCT6A, CHL1, PKP3, CEP170, RGPD2, DIP2A, DENND1C, ABCC4, DIP2C, TRIO, RPS6, DOCK8, MAP3K11, PIGB, REV3L,
GTF2IRD1, KCNQ3, KCND3, MYH13, REM2, DOCK6, RASAL3, KIAA0930, CYFIP1, MAP3K3, MELK, SPTBN2, AURKB, SPAST, CEP135, CASP9, RELB, RFXAP, CISD2, ZNF592, SLC12A5, MARVELD2, SRSF2, MSN, RPL4,
NEB, NOX5, ABL1, AGMO, ADRA1D, IRS4, ARHGAP30, RRP1B, MTSS1, RACK1, VDAC3, SLC30A1, PLXNB1, RNF169, PRRT3, NUP133, SCN1A, MAPKAP1, UFD1, RUNX3, ZIC5, TJP3, IRS1, E4F1, IRS2,
WWC3, NOXO1, CACNA1B, PTPRB, H2BC6, PYM1, UBASH3B, BRD1, HSPB8, NCF1, TTK, SAMSN1, NFATC3, IFRD1, CPOX, GRIP1, SKP2, XRCC6, TJP2, RPP38, CYTIP, APLP2, MAP3K7, LPAR1, MPHOSPH9,
LRRC8D, MBP, PAK6, TRPM7, GTF3C1, CABLES1, DIP2B, SF3B1, SYNE4, PPP1R11, AFAP1L1, PPFIA1, PKP1, SIK2, TBC1D3, TNFRSF1A, GIT1, AATF, SLC12A2, LAD1, EPS8L1, ARPC4-TTLL3, RASGRF1, CREBBP, ARHGAP45,
WIPF2, NOP2, ZNF316, DCAF1, ASIC1, DCLK2, DGKG, STK11, H2BC8, COBLL1, NEO1, FRYL, CASKIN1, MYH1, ACAP1, AFDN, SLC45A4, MAP2, ZDHHC18, EP300, CDK17, NHSL1, KCNH2, KCNQ4, ORAI1,
ARHGAP39, NDE1, TTF1, PNP, MAP7D1, CTNNAL1, SLC12A1, SAMD14, EFNB3, H2BC9, HNRNPA1L2, KIAA1549L, MYH14, H2BC10, POF1B, ARVCF, IL1A, SYTL2, PI4KA, LIX1L, MYO1G, KCNJ12, CASR, SRRM2, SFPQ,
RUSC2, TSN, TNS1, ANAPC1, EHD2, MARCKSL1, EPPK1, CYTH2, NOLC1, MTMR10, NOXA1, RIC3, KIF14, THEMIS2, HYCC2, RAPGEF2, CDCA2, ARF1, FHDC1, TLN2, EZR, CARD11, AEBP2, TTC7A, NHSL3,
ADGRG2, NOP56, CAPZB, DAPK3, ADRA1A, PDLIM5, LIMK2, HDAC5, NF2, PA2G4, JPH1, CEP192, MAP3K21, CLCN1, PRPF38B, FCGR2A, CORO1A, AURKA, SH2D4B, MSX2, PLEKHA6, PRKCD, CLTC, SVIL, SETD2,
MYCBP2, BCLAF3, HUWE1, NCKAP5, SCYL2, TBC1D14, DMXL1, SHOC2, TLN1, IKZF1, CAPN1, ARAP3, RAB40C, RAB8A, NUMBL, SLC1A3, SEPTIN5, POM121C, SYNRG, PLEK, DMTN, WDR11, BANK1, TRPC1, ABI2,
FXN, MORC3, TPD52L2, PLCB2, HAUS8, ZNF771, NPM1, CCNY, PLEKHA3, SLA2, KRIT1, STK24, DYNC1H1, KHDRBS1, DOCK10, TBC1D1, RASSF8, CSRP2, CD7, FLII, GPRC5B, MICALL2, LDB3, KIAA1217, DAPP1,
USP15, GEMIN5, NAV2, ASAP1, PRR15, PROSER2, TBXA2R, PACS2, SH3PXD2A, NYAP2, ERBB4, LSG1, STK38, TRIOBP, MCTS1, GPR37, COBL, TNIK, H2BC4, PRKACG, CDC42BPB, GAB2, ETV5, MARCHF7, RICTOR,
TRPV6, PACSIN2, SMN1, FRMD4B, CEP43, UTP15, ZNF687, MAP4, CASKIN2, FTSJ1, RB1, PATJ, VDR, SLC4A4, CCT3, ADRB2, SCN5A, MLLT10, BUB1, ZFYVE26, RACGAP1, SRSF7, PLD1, SHKBP1, H2BC14,
KCNJ8, DENND4A, PUM2, EPB41L4B, PKP2, PFKL, CGN, ILK, ARHGAP9, KSR1, SORBS1, LRRC47, AIP, DES, GPX1, ARPC4, LARP1, SKA1, ARHGEF26, PTPN18, NHERF1, PTPN3, EIF4G1, PPP1R13L, ARHGAP18,
NLGN4X, VCP, PPP1R13B, CSRP1, VRK1, EXOC2, HECTD1, CYP2E1, NUMA1, PLEKHG3, PALM2AKAP2, TBC1D5, DOCK9, H2BC12, PHRF1, SNRPA1, SHB, ELF1, NOTCH2, RAB3C, EPS8L2, TJP1, EDNRA, AHNAK, JUN,
USP31, RNF217, CTTNBP2NL, ATF2, GSDME, AMOT, MYO1F, CD2AP, VCL, GTF2F1, LGALS4, PHF2, PLEKHH1, EVA1B, SPTBN1, SP1, NR2F6, RASA1, TAOK2, EXPH5, HNRNPA1, STK4, LMNA, GEM, CCDC8,
ARHGEF7, TTN, MADD, CDK13, EPS8, HNRNPA2B1, DSP, STK38L, FNBP1, FOXO1, PRPF31, TESK2, KIF4A, CBARP, TIRAP, SCEL, CEP128, NFKB2, RASIP1, TSC22D4, TMEM169, LIG3, ESAM, ASIC2, IRAG2,
RGPD3, NAV1, EIF1B, OSBPL9, MYO1E, PHLPP1, PFKFB2, CDC25B, ELMO2, GRWD1, SYNM, SAC3D1, UTP25, AFF1, SMCR8, GNPDA1, DIDO1, TBC1D4, LIMS1, ARHGAP17, TP53BP2, LMBRD2, DCC, CASP3, PEBP1,
TFRC, H2BC15, KLF2, ARHGAP21, CAVIN1, RRAS, FOXO3, GIT2, ATOSB, CRACDL, BCLAF1, DENND1A, NCKAP5L, DVL3, GRIA1, TRPA1, ANKS4B, MPRIP, PAK4, USP14, MOB1B, RALGPS2, INCENP, RAD17, LSM6,
NADK, HNRNPL, KIAA1671, TNNI3, MAP4K3, RAB3A, RAPH1, FGG, RET, CEP131, AKAP12, TNS2, KANK2, H1-2, SEC23A, FRK, ADGRL1, RAB23, GFAP, ERBB2, CEP72, AKAP13, ABR, GIPC1, REPS1,
TMCC1, ASPSCR1, PKP4, PITPNA, SEPTIN7, ERBIN, INSR, UBR4, H2BC7, SLK, BORA, FAM111B, ATP7A, PELI1, WNK4, PRKACA, PARVA, BORCS6, CLASP1, USP54, PIK3CG, ARHGEF3, RBM12B, PPM1H, AURKC,
BRSK2, NELFA, DEF6, PHACTR2, AMER1, RAB44, CNOT12, DENND2C, CCDC85C, CHP1, NFATC1, SMN2, OSBPL10, PHIP, NHS, NUP153, CCM2L, PARP4, HASPIN, MSH6, LTB4R, NSD2, NDRG2, MTSS2, PPFIBP1,
KIF13B, INF2, KDM5A, ACIN1, BAG6, ARHGAP35, PPP1R9B, ADAM10, RANBP2, MUC1, SRSF3, POLR1G, NSD1, CHKB, PUM1, POLD2, UBE2O, SRCAP, PTPN14, RDX, MYO10, LRCH1, STK10, CDR2L, STK26,
TIAM2, ELFN1, BCAR3, SYK, NF1, PHLDB1, FBXW7, ZNF24, DEK, PRP4K, ILF3, FOXG1, ALYREF, WDR20, DMWD, RPS7, KIF13A, PPP1R16B, ATXN2L, PHACTR4, TAMALIN, KCNAB2, TCEAL1, ARHGAP25, MYOD1,
P4HB, ANK3, FLOT1, ARCN1, TACC3, MACF1, MYL9, RAB3D, RALA, PLK1, IKZF3, H2BC21, LPP, AKAP5, RBM15B, GANAB, PTGDR2, NAV3, OXR1, DGAT1, MTCL2, MOB3A, LRCH2, GCN1, IL2RA,
PARD6A, RAB3B, MAP4K1, PRM2, DOCK7, WNK1, CCN1, ADAR, MAP7, DOCK2, CYBA, SCAMP4, NFIC, KLF4, S1PR1, TAOK1, ZDHHC8, CDKN2A, ATG4B, TRIP12, IFNGR1, STIM1, MICAL1, TTBK1, ZIC2,
KAZN, NUP93, HERC2, KCNQ1, WDR37, TP53, SRBD1, FAM171A1, CDK11A, TRAF2, CLIP1, HNRNPA3, F11R, CASP8AP2, PARD6G, NPR1, ZNF57
